# neuron spine

Organism: Rattus norvegicus
Source: Gene Ontology annotations
Aspect: cellular component
Evidence codes: IBA biological aspect of ancestor; IDA direct assay; IEA electronic annotation; ISO sequence orthology; ISS sequence or structural similarity

A small membranous protrusion, often ending in a bulbous head and attached to the neuron by a narrow stalk or neck.

Genes annotated directly (15):
- Cntnap2 (contactin associated protein 2): is active in, ISO
- Dbn1 (drebrin 1): located in, IDA PMID:10234022
- Dlg4 (discs large MAGUK scaffold protein 4): located in, ISS; ISO
- Gria1 (glutamate ionotropic receptor AMPA type subunit 1): located in, IDA PMID:10985351; IDA PMID:20083202; ISO
- Grip2 (glutamate receptor interacting protein 2): located in, IDA PMID:11978826
- Grm1 (glutamate metabotropic receptor 1): located in, IDA PMID:17154259
- Grm5 (glutamate metabotropic receptor 5): located in, IDA PMID:17154259
- Hspa8 (heat shock protein family A (Hsp70) member 8): located in, IDA (part of cerebral cortex neuron; part of cerebellar neuron) PMID:9878698
- Lrrc15 (leucine rich repeat containing 15): located in, IDA PMID:17154259
- Lrrc4 (leucine rich repeat containing 4): located in, ISO
- Ntsr1 (neurotensin receptor 1): located in, IDA PMID:10818259
- Palm (paralemmin): is active in, IBA | located in, ISO
- Shank3 (SH3 and multiple ankyrin repeat domains 3): located in, ISS; ISO
- Slc9a5 (solute carrier family 9 member A5): located in, ISS; IEA; ISO
- Syp (synaptophysin): located in, IDA PMID:20083202

Further genes annotated to more specific terms (229):
Abhd17a, Abhd17b, Abhd17c, Abi2, Abl2, Abr, Actn1, Adam10, Add1, Adgrb1, Adora1, Adrb2, Akap5, Als2, Anks1b, Apba1, Apba2, Apba3, Apbb1, Aplp2, App, Arc, Arf4, Arfgef2, Arhgap33,
Arhgap44, Arpc2, Arrb1, Arrb2, Asap1, Asic2, Atp1a2, Atp1a3, Atp2b1, Atp2b2, Atp6ap2, Baiap2, Bcr, Bloc1s6, Cacna1s, Cald1, Camk2a, Canx, Capzb, Cd3e, Cdk5r1, Cfl1, Chrna7, Clcn2, Clstn1,
Cnih2, Cnn3, Comt, Cript, Cryab, Ctnnd1, Cttn, Cttnbp2, Cyfip1, Cyp19a1, Cyth2, Dagla, Ddn, Dgki, Dip2a, Dlg3, Dlgap2, Dlgap3, Dnajb1, Dnm3, Dock10, Dock4, Drd1, Drd2, Drd4,
Drd5, Dtnbp1, Dvl1, Eea1, Eef2k, Epha4, Ephb2, Espn, Farp1, Fbxo2, Fcgr2b, Fmr1, Frmpd4, Fus, Fxr1, Gabbr1, Gabra1, Gabrb2, Gabrb3, Gabrg2, Gipc1, Gper1, Gphn, Gpm6a, Gria2,
Gria3, Gria4, Grid1, Grid2, Grid2ip, Grin1, Grin2a, Grin2b, Grip1, Grk2, Grk3, Grm3, Gsk3b, Hap1, Hnrnpk, Homer1, Hpca, Icam5, Igf2bp1, Itga8, Itgb1, Itpka, Itsn1, Kcna4, Kcnc3,
Kcnd1, Kcnd2, Kcnd3, Kcnj2, Kcnn2, Lama2, Lpar1, Lrrc7, Lzts1, Lzts3, Map1b, Marcks, Mob4, Mpp2, Mt3, Mtmr2, Myh10, Myl7, Mylk2, Myo5b, Ncoa2, Negr1, Neurl1, Ngfr, Nlgn1,
Nlgn2, Nos1, Nr1d1, Nr3c1, Nrgn, Nsf, Ntrk2, Numb, Opcml, Ophn1, Oprd1, Oprm1, P2rx2, P2rx3, P2rx4, P2rx6, Palmd, Pde4b, Pdlim4, Pdyn, Pgr, Pick1, Ppfia1, Ppfia2, Ppp1ca,
Ppp1cc, Ppp1r1b, Ppp1r2, Ppp1r9a, Ppp1r9b, Ppp3ca, Prkar2b, Prrt2, Psd, Ptchd1, Pten, Ptpro, Ptprz1, Rapgef4, Rgs10, Rgs14, Rgs19, Rgs7bp, Rhoa, Rph3a, Septin11, Sez6, Shank1, Shank2, Shisa6,
Shisa7, Shisa9, Sipa1l1, Slc1a1, Slc1a2, Slc1a3, Slc8a1, Slc8a2, Slc8a3, Slc9a6, Snx1, Sorcs2, Srgap2, Sri, Strn, Strn4, Stx4, Syndig1, Syne1, Synpo, Syt11, Tacr3, Tanc2, Tenm2, Tiam1,
Trpv1, Zdhhc12, Zfp804a, Zmynd8

Identifier: GO:0044309
Parent terms: is a neuron projection
Child terms with annotated genes: dendritic spine (240); axonal spine (4)
